renal coloboma syndrome
Caenorhabditis elegans, Alliance of Genome Resources disease annotations

A syndrome characterized by optic nerve coloboma and renal disease that has material basis in heterozygous mutation in the PAX2 gene on chromosome 10q24.

Identifier: DOID:0090006
Synonyms: CAKUT with or without ocular abnormalities; coloboma of optic nerve with renal disease; Coloboma-Ureteral-Renal Syndrome; CONGENITAL ANOMALIES OF THE KIDNEY AND URINARY TRACT WITH OR WITHOUT OCULAR ABNORMALITIES; isolated renal hypoplasia; Optic coloboma, vesicoureteral reflux, and renal anomalies
Parent terms: is a autosomal dominant disease; is a congenital anomalies of the kidney and urinary tract; is a kidney failure; is a coloboma; is a syndrome
Evidence codes: IEA electronic annotation

Associated genes (2):
- egl-38 (Paired box protein 5 homolog): implicated via orthology, IEA based on PAX2 (Hsa), Pax2 (Mmu)
- pax-2 (Paired box protein 2 homolog): implicated via orthology, IEA based on PAX2 (Hsa), Pax2 (Mmu)
